Disease: complex cortical dysplasia with other brain malformations 13
Species: Mus musculus
Database: Alliance of Genome Resources disease annotations
Description: A complex cortical dysplasia with other brain malformations characterized by global developmental delay with impaired intellectual development that has material basis in heterozygous mutation in the DYNC1H1 gene on chromosome 14q32.31.
Identifier: DOID:0070043
Synonyms: autosomal dominant intellectual developmental disorder 13; autosomal dominant mental retardation 13; autosomal dominant mental retardation 13, with neuronal migration defects; autosomal dominant mental retardation with neuronal migration defects; autosomal dominant non-syndromic intellectual disability 13; CDCBM13
Parent terms: is a autosomal dominant disease; is a complex cortical dysplasia with other brain malformations
Evidence codes: IEA electronic annotation

Associated genes (1):
- Dync1h1 (dynein cytoplasmic 1 heavy chain 1): implicated via orthology, IEA based on DYNC1H1 (Hsa)
